Organism: Homo sapiens
Source: Harmonizome dataset GeneSigDB Published Gene Signatures
Set type: PubMedID
Association: gene-PubMedID associations by PubMedID of publication reporting gene signature
Measurement: association by data aggregation

Genes (22):
- A2M (alpha-2-macroglobulin)
- APOE (apolipoprotein E)
- APP (amyloid beta precursor protein)
- BCL6 (BCL6 transcription repressor)
- BTRC (beta-transducin repeat containing E3 ubiquitin protein ligase)
- CCND1 (cyclin D1)
- CD36 (CD36 molecule (CD36 blood group))
- CD44 (CD44 molecule (IN blood group))
- CDC25B (cell division cycle 25B)
- CDKN1B (cyclin dependent kinase inhibitor 1B)
- CXCL12 (C-X-C motif chemokine ligand 12)
- DCN (decorin)
- FGFR1 (fibroblast growth factor receptor 1)
- HMOX1 (heme oxygenase 1)
- IGFBP3 (insulin like growth factor binding protein 3)
- IGFBP5 (insulin like growth factor binding protein 5)
- JUN (Jun proto-oncogene, AP-1 transcription factor subunit)
- MAPK12 (mitogen-activated protein kinase 12)
- RARA (retinoic acid receptor alpha)
- RUNX2 (RUNX family transcription factor 2)
- SERPINA1 (serpin family A member 1)
- TNFRSF1A (TNF receptor superfamily member 1A)

Gene set: 15388584-Table4
Study: PMID:15388584
Link: http://genesigdb.org/genesigdb/signaturedetail.jsp?signatureId=15388584-Table4
